# myotube differentiation involved in skeletal muscle regeneration

Organism: Mus musculus
Source: Gene Ontology annotations
Aspect: biological process
Evidence codes: IDA direct assay; IGI genetic interaction; IMP mutant phenotype

The process in which a relatively unspecialized cell acquires specialized features of a myotube cell. Myotube differentiation starts with myoblast fusion and the appearance of specific cell markers (this is the cell development step). Then individual myotubes can fuse to form bigger myotubes and start to contract. This process occurs as part of the process of skeletal muscle regeneration. Myotubes are multinucleated cells that are formed when proliferating myoblasts exit the cell cycle, differentiate and fuse.

Genes annotated directly (4):
- Bcl9 (B cell CLL/lymphoma 9): acts upstream of or within, IGI with Bcl9l (occurs in skeletal muscle tissue; results in acquisition of features of cell of skeletal muscle) PMID:19699733
- Klf5 (Kruppel-like transcription factor 5): acts upstream of or within, IDA PMID:27743478; IMP PMID:27743478
- Myod1 (myogenic differentiation 1): acts upstream of or within, IMP (results in acquisition of features of myotube) PMID:1348494
- Tmem182 (transmembrane protein 182): involved in, IMP PMID:34427057

Further genes annotated to more specific terms (6):
Cd81 Cd9 Mymk Mymx Ptgfrn Synb

Identifier: GO:0014908
Parent terms: is a myotube differentiation; part of skeletal muscle tissue regeneration
Child terms with annotated genes: myoblast fusion involved in skeletal muscle regeneration (6); myotube cell development involved in skeletal muscle regeneration (1)
